Organism: Caenorhabditis elegans
Source: Alliance of Genome Resources curated wild-type expression

Genes expressed here (2):
- ptr-10 (SSD domain-containing protein): (Nematoda Life Stage, in situ reporter) PMID:18508862
- tkr-1 (putative G-protein coupled receptor tkr-1): (Nematoda Life Stage, in situ reporter) PMID:7581455

Structure: ADEsoR
Anterior deirid socket, right
Identifier: WBbt:0005603
Parent terms: is a ADE socket cell; part of lateral ganglion right; part of anterior deirid sensillum
